Oguchi disease-2
Xenopus tropicalis, Alliance of Genome Resources disease annotations

A congenital stationary night blindness characterized by congenital static night blindness, a golden or gray-white discoloration of the fundus that disappears in the dark-adapted state and typically normal function of all other visual functions that has material basis in homozygous mutation in the GRK1 gene on chromosome 13q34.

Identifier: DOID:0110713
Synonyms: congenital stationary night blindness Oguchi type 2; CSNBO2; GRK1-RELATED DISORDERS
Parent terms: is a congenital stationary night blindness; is a autosomal recessive disease
Evidence codes: IEA electronic annotation

Associated genes (1):
- grk1 (G protein-coupled receptor kinase 1): implicated via orthology, IEA based on GRK1 (Hsa), Grk1 (Mmu)
